Organism: Macaca mulatta
Source: Gene Ontology annotations
Aspect: biological process
Evidence codes: IBA biological aspect of ancestor; IEA electronic annotation

Genes annotated directly (1):
- RAD17 (RAD17 checkpoint clamp loader component): involved in, IBA; IEA

Genes annotated directly: involved in, IBA (7):
EME1, EME2, LOC716070, MRE11, MUS81, RAD9A, RAD9B

Genes annotated directly: involved in, IEA (4):
- ATF2 (activating transcription factor 2)
- CHEK2 (checkpoint kinase 2)
- TIMELESS (timeless circadian regulator)
- TIPIN (TIMELESS interacting protein)

GO term: mitotic intra-S DNA damage checkpoint signaling
A mitotic cell cycle checkpoint that slows DNA synthesis in response to DNA damage by the prevention of new origin firing and the stabilization of slow replication fork progression.
Identifier: GO:0031573
Synonyms: intra-S DNA damage checkpoint; mitotic intra-S DNA damage checkpoint; signal transduction involved in intra-S DNA damage checkpoint
Parent terms: is a mitotic DNA damage checkpoint signaling
